Disease: cerebral arteriopathy, autosomal recessive, with subcortical infarcts and leukoencephalopathy 2
Species: Homo sapiens
Database: GenCC gene-disease validity submissions
Identifier: MONDO:0010829

Genes (1):
- HTRA1 (HtrA serine peptidase 1): definitive (autosomal recessive, Ambry Genetics); strong (autosomal recessive, Genomics England PanelApp); strong (autosomal recessive, Labcorp Genetics (formerly Invitae)) PMID:19387015 PMID:20437615; supportive (autosomal recessive, Orphanet) PMID:19387015 PMID:20437615; 1 more
